Organism: Caenorhabditis elegans
Source: Alliance of Genome Resources disease annotations
Evidence codes: IEA electronic annotation

Associated genes (1):
- fzo-1 (Transmembrane GTPase fzo-1): implicated via orthology, IEA based on FZO1 (Sce), MFN2 (Hsa), Marf (Dme), Mfn2 (Mmu)

Disease: Charcot-Marie-Tooth disease type 2A2A
A Charcot-Marie-Tooth disease type 2 that has material basis in heterozygous mutation in the MFN2 gene on chromosome 1p36.22.
Identifier: DOID:0110155
Synonyms: autosomal dominant axonal Charcot-Marie-Tooth disease type 2A2; autosomal dominant axonal Charcot-Marie-Tooth disease, type 2A2A; CMT2A2A
Parent terms: is a autosomal dominant disease; is a Charcot-Marie-Tooth Disease Type 2A2
